# Phenylalanine

Organism: Homo sapiens
Source: Harmonizome dataset MW Enzyme Metabolite Associations
Set type: metabolite
Association: protein-metabolite associations from low-throughput or high-throughput metabolomics studies
Measurement: association by data aggregation

Genes (9):
DDC FARS2 FARSA FARSB GOT1 GOT2 IL4I1 PAH TAT

Link: https://www.kegg.jp/entry/C00079
